Organism: Canis lupus familiaris
Source: miRDB v6.0
Method: targets predicted by MirTarget, scored from 50 to 100; a score above 80 is most likely real

Predicted targets, score 80 to 90 (43):
ABCD3, ABHD18, ABR, ACCS, ACSL4, APELA, ATG5, ATL2, ATP23, AZIN1, C32H4orf54, CALU, CD19, CHMP1B, COPB2, CTCF, DDHD2, EBF1, ELAPOR2, ERBB3, ESR1, INSM2, LYRM1, MAPK8, PSAT1,
RALBP1, RBPJ, RTF1, SHTN1, SLC44A3, SNX2, TIAL1, TMEM221, TMEM9, TNFAIP8, TRAPPC12, TSPAN2, UBE2D2, VEZF1, VLDLR, WNK1, ZBTB10, ZBTB35

Predicted targets, score 90 to 100 (17):
- ADAMTS20 (ADAM metallopeptidase with thrombospondin type 1 motif 20)
- CALCR (calcitonin receptor)
- CLEC14A (C-type lectin domain containing 14A)
- CPEB2 (cytoplasmic polyadenylation element binding protein 2)
- FAT4 (FAT atypical cadherin 4)
- HBP1 (HMG-box transcription factor 1)
- MAP3K8 (mitogen-activated protein kinase kinase kinase 8)
- MAT2A (methionine adenosyltransferase 2A)
- PCMTD2 (protein-L-isoaspartate (D-aspartate) O-methyltransferase domain containing 2)
- RAB2B (RAB2B, member RAS oncogene family)
- ROBO1 (roundabout guidance receptor 1)
- SGK1 (serum/glucocorticoid regulated kinase 1)
- SP1 (Sp1 transcription factor)
- STX16 (syntaxin 16)
- TMEM231 (transmembrane protein 231)
- UTP25 (UTP25 small subunit processome component)
- ZDHHC5 (zDHHC palmitoyltransferase 5)

Transcript models since retired from RefSeq, score 80 or more (104):
XM_003432525, XM_003432618, XM_003434511, XM_005615522, XM_005615907, XM_005617256, XM_005619419, XM_005619457, XM_005620673, XM_005620819, XM_005623083, XM_005626427, XM_005627676, XM_005627842, XM_005628414, XM_005628697, XM_005631045, XM_005635330, XM_005635331, XM_005636771, XM_005637356, XM_005638142, XM_005638143, XM_005638144, XM_005638751,
XM_005638752, XM_014107155, XM_014108325, XM_014108326, XM_014108327, XM_014108328, XM_014108329, XM_014108330, XM_014108331, XM_014108332, XM_014108333, XM_014108334, XM_014108335, XM_014108339, XM_014108340, XM_014108342, XM_014108345, XM_014108421, XM_014108899, XM_014109033, XM_014109035, XM_014109189, XM_014109369, XM_014109750, XM_014109751,
XM_014109752, XM_014109753, XM_014109754, XM_014109756, XM_014112488, XM_014112600, XM_014112601, XM_014112602, XM_014112603, XM_014112604, XM_014112605, XM_014112606, XM_014112608, XM_014112650, XM_014112651, XM_014112652, XM_014112653, XM_014113153, XM_014114137, XM_014114517, XM_014114577, XM_014114651, XM_014114655, XM_014114818, XM_014114954,
XM_014116681, XM_014116683, XM_014116684, XM_014116825, XM_014116826, XM_014116827, XM_014117633, XM_014117666, XM_014117667, XM_014117678, XM_014118180, XM_014118509, XM_014119145, XM_014120432, XM_014121272, XM_014122101, XM_014122639, XM_014122640, XM_537589, XM_544163, XM_544814, XM_845420, XM_847581, XM_848259, XM_849201,
XM_849744, XM_849877, XM_850072, XM_859339

microRNA: cfa-miR-299
